Organism: Homo sapiens
Source: Enrichr library PFOCR Pathways 2023
Set type: genes read from a pathway figure of a published paper
Resource: https://pfocr.wikipathways.org/

Genes (15):
- IFI203-PS
- IFI211
- IFI203
- TBK1 (TANK binding kinase 1)
- IRF3 (interferon regulatory factor 3)
- DDX41 (DEAD-box helicase 41)
- IFI209
- IFI208
- IFI214
- IFI205
- MNDAL
- IFI206
- IFI204
- IFI207
- IFI213

Gene set: PMC3549669 F6
Study: PMC3549669
